Organism: Homo sapiens
Source: miEAA, miRWalk GO mature

microRNAs (21):
hsa-miR-1-3p, hsa-miR-10a-5p, hsa-miR-124-3p, hsa-miR-125a-5p, hsa-miR-132-3p, hsa-miR-133a-3p, hsa-miR-149-5p, hsa-miR-155-5p, hsa-miR-17-5p, hsa-miR-192-5p, hsa-miR-204-5p, hsa-miR-20a-5p, hsa-miR-21-5p, hsa-miR-215-5p, hsa-miR-22-3p, hsa-miR-25-3p, hsa-miR-26b-5p, hsa-miR-30a-5p, hsa-miR-31-5p, hsa-miR-92a-3p, hsa-miR-93-5p

microRNA set: GO0005885 arp2 3 protein complex
